Organism: Caenorhabditis elegans
Source: WormEnrichr library GO Biological Process GeneRIF Predicted zscore
Set type: genes predicted for the term from their co-expression with genes already linked to it

Genes (199):
pmp-4, T28F3.8, asp-5, C46G7.2, R07E3.1, fbl-1, lbp-6, C39H7.4, zipt-2.1, ctsa-3.1, fut-1, srdh-1, Y43C5A.2, enpp-1, lys-8, pcp-4, AC3.5, aqp-7, idhg-2, bcat-1, cah-4, nrfl-1, K03A11.5, vha-16, snf-3,
itr-1, dsc-4, nep-22, ZK1321.4, fard-1, strt-10, pho-1, ttr-46, pcp-3, del-6, F22E12.1, gst-36, far-8, ifd-1, ncs-2, F56F10.1, lec-5, ipla-7, gtl-1, gba-1, csq-1, pept-3, C05D2.8, T08B1.1, pgp-3,
C49A9.3, F09B12.3, B0303.11, tre-3, C05C12.4, catp-7, bar-1, act-5, Y7A5A.1, haf-4, ugt-17, scav-1, F55A11.6, gyg-1, bgal-2, Y54F10AM.8, dlk-1, dhs-3, pgp-9, nspg-7.1, nep-2, tax-6, pes-7, slc-36.2, vha-4,
mlc-1, C23H3.2, vha-6, sma-10, ceh-18, ifb-2, K11D9.3, ctsa-2, faxc-2, glt-1, F40F8.4, ptr-24, acs-5, cah-3, pmt-1, got-1.2, ptr-14, cept-1, tyr-1, tyr-4, spin-1, hir-1, tyr-6, C26D10.6, Y32F6A.4,
C18B2.5, ampd-1, hum-8, clec-56, T21C9.6, nspg-6, nlp-40, gcy-28, mca-2, ges-1, dec-7, cpna-1, inx-16, atn-1, srlf-32, kola-5, ncx-1, Y49E10.18, R09H10.5, nkb-3, ads-1, F35C8.5, mct-3, kin-2, dod-19,
adt-2, pbo-4, ttr-18, rskn-2, egl-8, smp-2, T19D12.6, nspg-10, klp-4, F56D5.6, gst-27, C31H5.6, vha-5, lim-9, mans-2, R09F10.1, oat-1, math-26, fshr-1, kola-2, Y102A11A.3, trak-1, abt-4, dct-6, R10H10.3,
F21D5.3, ifc-1, asp-2, C01B10.3, ZK121.2, gcst-1, prdh-1, nspg-13, T02C5.1, Y47G6A.5, T19D12.1, C18E9.9, klf-1, F46H5.7, F47G3.1, ipgm-1, mct-4, pept-1, acl-7, C05D12.3, ncr-1, exc-15, gcp-2.1, F49E2.2, gta-1,
cpz-2, C49A9.9, saeg-1, bas-1, ifc-2, Y43F8B.1, itx-1, pcp-1, spig-11, hpo-34, rcs-1, C29F3.7, cgr-1, hmit-1.3, C26B9.5, fbxl-4, sulp-7, alh-6, fdr-1, zmp-4, ttr-31, vha-11, vha-20, haf-9

Gene set: hydrogen transport (GO:0006818)
